Organism: Drosophila melanogaster
Source: FlyEnrichr library GO Biological Process 2018
Set type: genes annotated to a Gene Ontology biological process

Genes (20):
- CG14605 (uncharacterized protein)
- CG15408 (uncharacterized protein)
- CG4607 (uncharacterized protein)
- CG33281 (uncharacterized protein)
- CG3285 (uncharacterized protein)
- pippin (pippin)
- CG8837 (uncharacterized protein)
- CG15406 (uncharacterized protein)
- CG1208 (uncharacterized protein)
- CG8249 (uncharacterized protein)
- Tret1-2 (Trehalose transporter 1-2)
- CG33282 (uncharacterized protein)
- sut4 (sugar transporter 4)
- nebu (nebulosa)
- Glut3 (Glucose transporter type 3)
- CG1213 (uncharacterized protein)
- CG31100 (uncharacterized protein)
- CG6484 (uncharacterized protein)
- Tret1-1 (Trehalose transporter 1-1)
- CG14606 (uncharacterized protein)

Gene set: glucose transport (GO:0015758)
